# Breast_Nagaraja10_1345genes

Organism: Homo sapiens
Source: GeneSigDB
Tissue: Ovarian
Study organism: Human
Platform: Illumina HumanWG 6 V3
Source paper: PMID 20081105, ST-11

Supplementary Table: up in clear cell (1345)

Genes (1108):
RPL8, MICU1, TOP2A, RDM1, NGEF, ATP6V0A2, TYMS, MCM5, PAXX, GDF15, RNF220, SESTD1, GPI, CLCC1, PPP1R3B, EML1, PIGC, COQ8A, TM4SF18, SH2D5, COMTD1, MRPS9, AFG3L2, AKAP19, BLM,
SLC25A15, XPR1, WDR62, MPHOSPH9, ARSL, WNT7A, KRT10-AS1, RILPL2, TGFBR3, GCSH, E2F5, CDC25C, ARHGEF39, LIG3, SPC25, CCDC198, CDC25A, PCBP2, SLBP, PDCD2L, QSOX2, SLC25A10, CMTM4, ICAM2, ITCH,
SUV39H1, GPR19, TMEM39B, RNASEH2A, MTMR12, BARD1, RRP9, ZCCHC14, STAG3L4, NECAB3, CWC25, MKNK2, RAPGEF6, AKAP7, TTC39C, TCFL5, IQSEC1, ABLIM1, RPS26, NOP53, VARS2, DGCR5, MGAT4A, CORO1B, TSPAN15,
BCL2, TIMCC, FAM117B, SP2, CDCA8, TESMIN, SPSB2, CKAP2L, LTBR, GUSB, ORAI1, MRPS15, KCTD13, THEM6, SDHAF3, IGFLR1, RUVBL2, LRG1, CP, TMPO, AURKA, PKP4, SUSD4, NUP62CL, DENND5B,
HASPIN, PHF5A, C6orf52, BCDIN3D, FADS1, FBLN1, ZFP36L2, S100A4, CTDSPL, SNHG15, LRRC28, CNFN, HMGB3, NKX3-2, PAGR1, LAPTM4B, FBXO17, TACC2, UCKL1, BIRC5, AGPAT5, SGK2, PUS1, SYT14, KIFC1,
CTH, MERTK, RTKN, MYO9A, AIF1L, CHTF18, DLGAP5, TYMSOS, THOP1, HROB, PAX6, AUNIP, RPLP0, SPTSSA, NELFCD, SPOUT1, PPTC7, RMI1, GTF3C5, RPA3, RNMT, NOXA1, CITED4, COX11, YIPF6,
IRX5, SLC61A1, GTF2IRD1, CDC25B, DNA2, POLQ, KIF15, C1orf116, ANKRD39, DUS3L, CENPO, TTC31, PILRB, CCNB2, PELI2, WDR20, DVL2, PA2G4, BIN1, NTN1, UGT2B7, C17orf58, GPAT3, ADSL, ASF1B,
CEP95, TMEM177, GRB7, FRAT2, UBQLN4, CSPP1, ALKBH2, IVNS1ABP, FSAF1, RNF19B, DDX18, CYP4F11, COA1, ST3GAL4, MRPS31, PRKCH, UBR7, CDKAL1, RXYLT1, NLRP2, UGT2B17, MBD6, MRPS26, CEBPG, PAX8,
MRGBP, CSF2RA, DCAF12L1, RFC4, FLVCR1, PLEKHG2, NXT1, PLK4, LIPT1, YBEY, PTPN3, CLN3, SEMA6A, BRI3BP, LACTB2, CCNT1, MAP7, RAD9A, POLE2, TMEM205, C15orf61, SIGIRR, INAVA, ITPKA, TTK,
SLC3A2, AC040977.1, FAM149A, CDKN1B, EIPR1, POR, FKBP1A, PLEKHB2, HCN3, PLPBP, FOXRED2, SLC4A11, LHX6, P2RX4, TAF4, WDR4, FOXRED1, ARFGEF2, NUP85, HNF1B, PSAT1, SCIN, ATP6V1B1, RECQL4, AC010336.1,
ERCC3, EBPL, MXD3, MTFR1, ARID3A, NSMCE2, GPX3, DRC10, ETV4, FGFR1, IMPDH1, OXA1L, GART, SMCO4, CDCA5, MRRF, APPL2, GPHN, COG5, SAPCD2, OCEL1, POLM, CBX4, ZNF581, BUD23,
ADM5, NDUFAF2, H1-10, SNRPB, DBNDD1, ELF3, CBX2, SETDB1, PDCD2, TUT4, ADGRF1, NUP155, SIVA1, IMPA2, TLE1, HLTF, DCPS, DGAT1, HOXD1, FXYD2, RAB2A, CEP41, NIPSNAP1, MRPS30, DDX55,
GGA2, ORC1, PRKAB1, RCOR2, LBR, EXOSC1, DFFA, SULT1C2, CENPE, RRP7A, ALYREF, PASK, ARID3B, SOCS4, KCNH1, NDUFB11, WRAP73, USP36, HMMR, RHPN2, PSMB3, ZWINT, DAP3, C8orf34, TIMM44,
USP11, LRPPRC, STOML2, MARCHF6, TICRR, TEDC2, SLC35B1, ATP5MG, SPATA2, ZNF618, IFT52, PRAME, CLTRN, DHX9, TSPAN1, RAD54B, AURKB, RHEX, NRARP, FANCD2, KLHL23, LLGL2, TRIB1, TSPAN12, SOCS3,
EHF, BCO1, PSPH, PKMYT1, FBXL16, PAQR7, COQ10A, PNKD, PANK1, CDK2, DNAAF3, ACACA, UQCRFS1, PXMP2, RPUSD3, NT5C3A, HMGB2, CHST6, DNMT3B, ILF2, DLL3, POC1A, Z83844.2, COQ2, IGF2BP3,
PAFAH1B3, CELSR3, SMARCC2, BCCIP, CEP85, DYNC2I2, CLCF1, FGF18, SERPINB1, CENPA, BAG6, HSPA14, ECI1, FZD9, APBB1IP, ZNHIT6, AKR1C3, FANCG, NPM3, ALG10B, ARHGAP39, RASL11B, NETO2, PDGFB, TMEM9,
GPATCH4, NPAS1, S100A13, MGME1, PIM3, EIF4E3, SLC25A29, SNORD31, CPT2, PHOSPHO2, MUTYH, CRAMP1, GUSBP2, ACOT13, SCYL1, FBXO5, H1-0, GPR160, SBK1, CYP2C18, ARRB1, NAA38, STIL, KCNG3, ZNF823,
SVBP, VGF, NUAK2, SIK1, FBXL6, EEF1E1, CMTM7, POP5, PSMC3IP, COX15, TRIM55, IDH3B, ANXA2R, CKS1B, CAD, LGR4, ONECUT2, AD000671.1, ZNF518A, WBP11, GALE, AC020922.1, RCC1, MPZL2, CPT1A,
MACROD1, THOC3, RAPGEF3, MRPS24, TKT, WDR91, TPK1, GUCY1B1, ALKBH7, MRPS12, PKN3, PRRG2, DKC1, NOPCHAP1, MED30, SLC25A25, PDE9A, CD2BP2, UHRF1, MLXIPL, SSH2, PRODH, RAD51AP1, AC004381.6, RP11-554D15.1,
FGFR3, HIC2, OGDHL, MTCL2, SLC25A16, NOA1, UBALD2, HAUS8, SRGAP3, FAM107B, LARP1B, BEND3, XRCC3, AFTPH, AGO2, CMTM8, NUP214, HAUS4, TRIM7, KIF20A, TSEN54, F12, CCND3, HINT2, C2CD4B,
E2F2, JAG2, HES4, N4BP2, MCM7, SFMBT1, GDA, TFAP2A, EXOSC5, PYCR1, PTK6, CDC45, PQBP1, OTX1, CS, COQ5, ARMC7, SEMA4B, ACVR1B, BOLA2, RPUSD1, MECOM, FAM89A, RALY, MND1,
MELK, NABP2, PAXBP1, MYO19, UCP2, MCU, CHAF1B, CCDC34, MFHAS1, BANF1, TRAPPC9, MCM3, TPRN, CNOT3, FGFR4, SRD5A1, CHRAC1, NDC1, ASB9, PPP2R5A, CDKN2AIP, FOLR1, MCUR1, CEBPA, HEXIM2,
SNRPA, FASTKD4, SFN, GET4, ATP5F1D, CERS6, AC091390.3, SCARB1, MCM6, UQCRC1, KREMEN2, HDGF, ANKRD20A1, CCDC47, MID1IP1, ADCK2, CYFIP2, FHDC1, SNRPA1, IRX3, CBS, DECR2, TJP3, RRS1, PPP1R9A,
SLC6A6, HNRNPAB, PCLAF, CDH1, TRIM33, LAMTOR1, CRB3, CENPN, PRXL2A, C2orf15, GCHFR, TEX19, METTL9, SLC2A8, MED25, ACY1, NEK2, SYNE2, ZFAND1, PDXK, GRTP1, MYLIP, NUP93, SH2D3A, STK40,
IPO4, CCDC97, TSPAN33, CKLF, ARHGAP8, PPM1B, RPS21, PRKCE, NHS, COG2, VAV3, CLUH, HAUS7, NRM, DUSP5, THOC5, LYAR, BAIAP2L2, AATF, HGD, PYM1, ZMYND19, ZNF594, RIPK4, MPLKIP,
PLEKHA1, MMAB, TRAP1, PAQR6, DNM2, ECH1, TULP3, FOXD2, H2AC25, PTPN2, STOX1, EMG1, NTHL1, HES6, TOP1MT, FDX2, POGK, ZNF280B, MRPL11, ACTL6A, ITGB2, STMN1, C5orf34, ABHD3, CCNQ,
CAPN12, RFC5, ATL2, TNNC1, CLDN16, RP5-862P8.2, GULP1, CYB561, PCK2, MITF, SLC20A2, CBFA2T2, SYTL2, MRPS2, RCE1, ITGB1BP1, MPHOSPH10, ADPRHL1, TROAP, ARFGAP1, SLC29A1, CYP27B1, CERT1, ZBTB10, MTCL1,
SUPV3L1, FAM217B, TECR, KAZALD1, KIAA0513, TBC1D8, SFXN4, MAPK8, CCNE1, PIWIL4, C14orf93, Z83851.1, CCDC59, NKD2, ABHD11, LPCAT3, AVPI1, JAG1, TTC32, TRIM45, SNRNP25, SNRNP40, OARD1, SHMT1, NT5C3B,
FOXM1, PIP4P1, SETD1A, CNOT11, TTC13, PTPN6, ATP5MC1, DIAPH1, TK1, ANKRD34B, TOMM40, C18orf54, MAD2L2, ECE2, NOB1, CCDC138, VTCN1, HS3ST1, HSPA9, ADA, TLCD1, LAD1, BCL2L1, ZNF446, AHCTF1,
SLC1A4, MAP3K14, KAT14, DYRK2, SERBP1, KRT86, TMEM97, C1orf35, DEFB1, RNF115, XRCC6, CKB, RBM4B, SLC39A4, CNKSR3, EDC3, SAC3D1, GLDC, CNOT1, ZDHHC7, NVL, PHACTR4, BIK, GLIS3, GGT1,
MCM4, SMOX, GMCL1, ATAD2, CCDC12, CHKA, PSRC1, LMNB2, SCD, NSUN5, SEH1L, SNORD25, CSPG5, CCDC51, SPIRE2, TNFSF9, FAM135A, MTA3, TMEM139, RBMX, REPIN1, ERBB3, KLHL8, GNPDA1, PRMT2IP,
CLIP2, CHD7, TMC6, FEN1, BKGD, EEF2K, XRCC1, RGS10, MCM2, ANKMY1, ARHGAP19, SPP1, ERP29, CNNM4, NEK8, PDSS1, PLAGL2, UPP1, ACSM3, PCNX3, MISP, EPCAM, RHBDL1, SCNN1A, SLCO4A1,
RGS20, CYC1, MRTO4, PCBD1, SEMA4D, NUP50, RPS6KA1, TIMELESS, ANAPC1, SLC3A1, GNA13, L3MBTL2, KCNJ2, SDHAF1, AGBL5, RGS14, HMBS, IMP4, MRPS27, OIP5, GTSE1, CSE1L, IL17RB, THOC6, MGLL,
XRN2, PRC1, PGD, RBKS, USP42, SHMT2, HRK, PAQR4, HIP1R, SEMA4A, FASN, CNOT10, DEPDC1B, ZNF74, SNORA10, HOOK1, TLCD4, TMEM116, ALG13, TMT1B, PNKP, POLD1, STARD7, SON, POU4F1,
RAVER2, PI4KAP2, SLC45A4, TAF15, TPX2, MTHFD2, NCAPD2, CENPF, SNTB1, ZCCHC9, MPC2, DLX5, SPDL1, HMGCR, MYOF, NCAPD3, TIMM10, ABCC4, PPP1CA, MTFR2, ARL4A, LITAF, PGBD5, NT5DC3, ENTR1,
ASB13, PCGF1, TFDP2, LIG1, TRIP13, HLA-DMB, RNPS1, ARMH3, TMEM38B, DPM3, JADE1, TNF, EP400, FZD3, RPS6KA5, GGTLC2, BCL2L12, NUBP1, ASRGL1, KIF13B, PPP1R35, LETMD1, ARG2, ISG20, DYNLT2B,
AXIN1, STRBP, NR2F6, KIF11, TTLL12, MCM10, SETBP1, EIF2A, PRELID3B, CNNM3, MTIF2, CDCA7, MVK, GRAMD4, PODXL2, MPC1, SLC16A10, PGGHG, FCGBP, MAD1L1, ZXDC, PHKA2, PITPNM1, MYC, MSRB1,
FOXC1, YOD1, NUP37, PECR, KNTC1, UGT2B11, RAB3IP, TFAM, SLC5A6, SDC1, LRRC45, C11orf71, SOWAHC, FUT4, LY6S-AS1, TRAK1, CYTH3, WWC1, EZH2, VWA1, DYNLL2, NAT10, LMNB1, MMP7, MATR3,
NEMP1, KAT6A, NUP210, TBC1D31, RFC3, ANKRD16, HELLS, PLK1, TRIM9, KCNJ16, LSM2, IFRD2, NOLC1, HAPLN3, EFHD1, EBAG9, PRCC, L2HGDH, PRKDC, PIMREG, POLE, ADIPOR2, GAS2L3, CPM, KIF12,
UBE2C, USP1, MVB12B, EIF2D, CASC3, SLC52A2, NBN, TXNDC12, KLHL13, EXO1, PEMT, SLX9, CEP44, RNASET2, MTX1, DRC4, MCEE, DDIT3, RMI2, ACD, FMC1, SFT2D3, PCCB, EIF1, KIF2C,
C12orf75, ZIC2, RACGAP1, CSNK2A2, E2F6, PLS1, RRP1B, MVD, ATP6V1E2, PUM2, SEC14L1, TRAPPC6A, KHSRP, IMPDH2, SNRPF, FA2H, NELL2, CFAP68, DMAC2L, TRIM28, MYEOV, QPRT, TGIF1, CMSS1, C12orf56,
SLC34A2, FAAH, KAZN, H4C15, DNAAF5, MRPL33, NPRL3, C5AR1, CKAP5, MTERF3, ATIC, CMTM6, PNP, SYTL1, FBXO46, SLC29A2, WARS1, C19orf48P, TCIM, CDT1, DDX56, ZNF443, ZNF695, PAM16, UGT1A6,
SMC4, TYSND1, CDK5RAP3, SLC44A3, CAMKMT, RAD51C, SYNM, CCDC86, RIPK2, PRIM1, PDCL3, TMEM256, MED14, RIMKLB, NCALD, DDIAS, RPS15A, TSKU, CHRNA5, UNC5A, DMAC2, SHISA2, PLD6, KCNQ2, TEAD4,
CCNB1IP1, PTPDC1, AHCY, MANEAL, ZCCHC3, TMEM69, ZNRF3, DCAF7, SLC7A5, STRN4, SACK1D, MLLT6, BRIX1, GOT1, GPSM2, KIF4A, APOOL, AK2, PRPF4, AMER1, WNT7B, HOXB7, FBL, RNFT2, PABPC4,
TOP3B, MASTL, LRRC26, HNF4G, NR2C2AP, RPL12, CENPM, ADAP2
